Compounds and their targets, Probes & Drugs
Organism: Homo sapiens
Each line gives the genes, then the name.

MAPT (biochemical pActivity 5.25); IMPA1 (biochemical pActivity 6.3) -> PD228157
MAPT (biochemical pActivity 5.25); KLF5 (cellular pActivity 6.68) -> WAY-637658
MAPT (biochemical pActivity 5.25); KMT2A (biochemical pActivity 4.5); MEN1 (biochemical pActivity 4.5) -> PD232024
MAPT (biochemical pActivity 5.25); LMNA (biochemical pActivity 8.0) -> PD227305
MAPT (biochemical pActivity 5.25); RORC (biochemical pActivity 4.9); SKA (biochemical pActivity 5.62) -> PD233861
MAPT (biochemical pActivity 5.25); TP53 (biochemical pActivity 6.8) -> PD231957
MAPT (biochemical pActivity 5.28) -> OXYPHENISATIN ACETATE
MAPT (biochemical pActivity 5.28) -> PD226375
MAPT (biochemical pActivity 5.28) -> PD227748
MAPT (biochemical pActivity 5.28) -> PD233733
MAPT (biochemical pActivity 5.28); GAA (biochemical pActivity 5.45); POLB (biochemical pActivity 6.85) -> PD148284
MAPT (biochemical pActivity 5.28); RORC (biochemical pActivity 4.82); ALOX15 (biochemical pActivity 4.8) -> LUFENURON
MAPT (biochemical pActivity 5.3) -> DL-alpha-Tocopherol
MAPT (biochemical pActivity 5.3) -> PD225962
MAPT (biochemical pActivity 5.3) -> PD229692
MAPT (biochemical pActivity 5.3) -> PD230742
MAPT (biochemical pActivity 5.3) -> PD233006
MAPT (biochemical pActivity 5.3); FTL (biochemical pActivity 4.5) -> PD232980
MAPT (biochemical pActivity 5.3); LMNA (biochemical pActivity 6.45) -> PD230950
MAPT (biochemical pActivity 5.3); POLB (biochemical pActivity 5.15) -> PD228677
MAPT (biochemical pActivity 5.3); SMN1 (biochemical pActivity 4.45); THRB (biochemical pActivity 7.3) -> PD227396
MAPT (biochemical pActivity 5.3); TGR (biochemical pActivity 5.25) -> PD229004
MAPT (biochemical pActivity 5.3); TP53 (biochemical pActivity 4.8); THRB (biochemical pActivity 4.05) -> PD226791
MAPT (biochemical pActivity 5.3); TP53 (biochemical pActivity 6.8) -> PD227191
MAPT (biochemical pActivity 5.32) -> PD233710
MAPT (biochemical pActivity 5.32); KLK7 (inhibitor; covalent) ->  AAF-CMK (trifluoroacetate salt)
MAPT (biochemical pActivity 5.32); LMNA (biochemical pActivity 7.45) -> PD225907
MAPT (biochemical pActivity 5.32); THRB (biochemical pActivity 7.3) -> PD232308
MAPT (biochemical pActivity 5.35) -> WAY-349809
MAPT (biochemical pActivity 5.35) -> PD226266
MAPT (biochemical pActivity 5.35) -> PD227612
MAPT (biochemical pActivity 5.35) -> PD228812
MAPT (biochemical pActivity 5.35) -> PD229866
MAPT (biochemical pActivity 5.35) -> PD229983
MAPT (biochemical pActivity 5.35) -> PD230527
MAPT (biochemical pActivity 5.35) -> PD231042
MAPT (biochemical pActivity 5.35) -> PD231721
MAPT (biochemical pActivity 5.35) -> PD233142
MAPT (biochemical pActivity 5.35) -> PD234002
MAPT (biochemical pActivity 5.35); ALDH1A1 (biochemical pActivity 4.85); IMPA1 (biochemical pActivity 6.4) -> PD231145
